Relations of Homo sapiens GSTM4 in curated interaction databases, through Pathway Commons

GSTM4 interacts with AGR2 (BioGRID) [PMID 30575818]; APLP1 (IntAct/BioGRID/HPRD) [PMID 16169070]; APP (IntAct) [PMID 32814053]; BAG3 (BioGRID) [PMID 23824909]; GSTM2 (IntAct/BioGRID) [PMID 26186194, 28514442, 33961781]; GSTM3 (IntAct/BioGRID) [PMID 25416956, 26186194, 28514442, 31515488, 32296183, 33961781]; GSTM5 (IntAct/BioGRID) [PMID 26186194, 28514442, 32296183, 33961781]; HEXIM1 (BioGRID) [PMID 29845934]; HNF4A (BIND) [PMID 14988562]; IGSF21 (IntAct/BioGRID) [PMID 16169070]; LRIF1 (BioGRID/HPRD) [PMID 16169070]; MED31 (IntAct/BioGRID/HPRD) [PMID 16169070]; NELFCD (IntAct/BioGRID/HPRD) [PMID 16169070]; RIF1 (IntAct) [PMID 16169070]; SLCO2B1 (HPRD) [PMID 16169070]; TLE1 (IntAct/BioGRID/HPRD) [PMID 16169070]; TP53 (IntAct/BioGRID/HPRD) [PMID 16169070]; UNC119 (IntAct/BioGRID/HPRD) [PMID 16169070]; ZBTB16 (IntAct/BioGRID/HPRD) [PMID 16169070].